GO term: acetyltransferase activity
Species: Candida albicans SC5314
Database: Gene Ontology annotations
Description: Catalysis of the transfer of an acetyl group to an acceptor molecule.
Identifier: GO:0016407
Synonyms: acetylase activity
Parent terms: is a acyltransferase activity, transferring groups other than amino-acyl groups
Child terms with annotated genes: N-acetyltransferase activity (36); O-acetyltransferase activity (7); S-acetyltransferase activity (3); C-acetyltransferase activity (1)
Aspect: molecular function
Evidence codes: IEA electronic annotation

Genes annotated directly (1):
- CAALFM_C306490WA (acetyltransferase): enables, IEA

Further genes annotated to more specific terms (47):
ACT1, ARP4, ATF1, CAALFM_C111610CA, CAALFM_C114500CA, CAALFM_C201570WA, CAALFM_C206040CA, CAALFM_C302850CA, CAALFM_C401760WA, CAALFM_C407210WA, CAALFM_CR04240CA, CAALFM_CR06310WA, CAALFM_CR06770CA, CAALFM_CR10400WA, CAT2, CTN1, CTN3, EAF3, EAF6, EAF7, ECO1, EPL1, ERG10, ESA1, FAS1,
GCN5, GNA1, HAT1, HAT2, HPA2, KGD2, LAT1, MET2, NAA20, NAT4, NAT5, NBN1, NGS1, RTT109, SAS2, SAS3, SCT1, SCT2, SWC4, TRA1, VID21, YAF9
